familial restrictive cardiomyopathy 6
Danio rerio, Alliance of Genome Resources disease annotations

A restrictive cardiomyopathy characterized by prenatal onset of severe restrictive cardiomyopathy predominantly involving the right ventricle, resulting in irreversible heart failure and early death that has material basis in compound heterozygous mutation in the KIF20A gene on chromosome 5q31.

Identifier: DOID:0061025
Synonyms: KIF20A-RELATED CONDITION; RCM6; restrictive cardiomyopathy 6
Parent terms: is a autosomal recessive disease; is a restrictive cardiomyopathy
Evidence codes: IEA electronic annotation

Associated genes (1):
- kif20a (kinesin family member 20A): implicated via orthology, IEA based on KIF20A (Hsa)
